# HYDROXYCHLOROQUINE-UP SARS-COV-2-S1-1

Organism: Homo sapiens
Source: Enrichr library Enrichr Users Contributed Lists 2020
Set type: gene lists contributed by users
Resource: https://maayanlab.cloud/Enrichr

Up-regulated or higher (113):
ADAR, APOBEC3B, APOBEC3D, APOBEC3F, APOBEC3G, APOBEC3H, APOL1, APOL2, APOL3, APOL4, APOL6, B4GALT5, BATF2, BST2, CASP1, CCL5, CD274, CH25H, CMPK2, CNP, CXCL10, CXCL11, CXCL9, DCP1A, DDX60,
DTX3L, DUSP5, EPSTI1, GBP1, GBP2, GBP3, GBP5, GCH1, GMPR, IDO1, IFI35, IFI44, IFI44L, IFIH1, IFIT1, IFIT1B, IFIT2, IFIT3, IFITM1, IFITM2, IFITM3, IL10RA, IL15RA, IL4I1, IL6,
IRF1, IRF7, ISG15, ISG20, LAP3, LGMN, LY6E, MAFF, MLKL, MNDA, MT1X, MT2A, MX1, MX2, MYD88, NFKBIA, NLRC5, NMI, NT5C3A, NUB1, OAS1, OAS2, OAS3, OASL, OPTN,
PARP12, PARP14, PARP9, PDGFRL, PNPT1, PPM1K, PSMB10, PSMB8, PSMB9, PYHIN1, RNF19B, RNF213, RSAD2, RTP4, SAMD9L, SAT1, SOD2, SP110, SP140, SP140L, STAT1, STAT2, TAP1, TDRD7, THEMIS2,
TMEM140, TNFAIP3, TNFSF10, TNFSF13B, TRAFD1, TRIM21, UBA7, UBE2L6, USP18, USP41P, XAF1, XRN1, ZNFX1
